Cytohesin-2 messenger RNA (CYTH2 mRNA)
Therapeutic Target Database, literature-reported target

Gene: CYTH2
Synonyms: Protein ARNO (mRNA); PSCD2L (mRNA); PSCD2 (mRNA); PH, SEC7 and coiled-coil domain-containing protein 2 (mRNA); Cytohesin-2 (mRNA); CYTH2 (mRNA); ARNO (mRNA); ARF nucleotide-binding site opener (mRNA); ARF exchange factor (mRNA)
Class: mRNA target
Function: Promotes guanine-nucleotide exchange on ARF1, ARF3 and ARF6. Activates ARF factors through replacement of GDP with GTP. The cell membrane form, in association with ARL4 proteins, recruits ARF6 to the plasma membrane. Involved in neurite growth. Acts as a guanine-nucleotide exchange factor (GEF).

Drugs by highest clinical status
Investigative: ISIS 111117; ISIS 111119; ISIS 111105; ISIS 111086; ISIS 111118; ISIS 111121; ISIS 111120; ISIS 111085; ISIS 111084
